Relations of Homo sapiens LDOC1 in curated interaction databases, through Pathway Commons

LDOC1 interacts with AATF (IntAct/BioGRID/HPRD) [PMID 16189514]; ABLIM1 (IntAct/BioGRID/HPRD) [PMID 16189514]; AEBP2 (IntAct/BioGRID/HPRD) [PMID 16189514, 31515488, 32296183]; AIRIM (IntAct/BioGRID) [PMID 25416956]; AP1M1 (IntAct/BioGRID/HPRD) [PMID 16189514, 19060904, 32296183]; AQP1 (IntAct/BioGRID) [PMID 32296183]; ATF4 (IntAct/BioGRID/HPRD) [PMID 16189514, 25416956, 29892012, 31515488]; ATP6V1G1 (IntAct/BioGRID) [PMID 25416956, 31515488]; BARD1 (IntAct/BioGRID) [PMID 25416956, 31515488, 32296183]; BEX2 (IntAct/BioGRID) [PMID 32296183]; BIRC6 (BioGRID) [PMID 33961781]; BYSL (IntAct/BioGRID) [PMID 31515488, 32296183]; C1orf35 (IntAct) [PMID 31515488]; C8orf33 (IntAct) [PMID 31515488]; CCDC33 (BioGRID) [PMID 25416956]; CCDC85B (IntAct/BioGRID/HPRD) [PMID 16189514]; CDC5L (IntAct/BioGRID) [PMID 32296183]; CDCA8 (IntAct) [PMID 31515488]; CEBPE (BIND/BioGRID/HPRD) [PMID 15588942]; CFAP53 (IntAct/BioGRID) [PMID 32296183]; CNPY3 (HPRD) [PMID 16189514]; CTNNBL1 (IntAct/BioGRID) [PMID 25416956, 31515488]; DEPP1 (IntAct) [PMID 31515488]; DPF2 (IntAct/BioGRID) [PMID 25416956, 32296183]; DPPA4 (IntAct/BioGRID/HPRD) [PMID 16189514, 25416956, 32296183].
LDOC1 interacts with ENKD1 (IntAct/BioGRID) [PMID 32296183]; EXOC7 (IntAct) [PMID 31515488]; FAM107A (IntAct/BioGRID/HPRD) [PMID 16189514, 31515488]; FAM110A (IntAct/BioGRID) [PMID 32296183]; FAM161A (IntAct/BioGRID) [PMID 32296183]; FAM193B (IntAct/BioGRID/HPRD) [PMID 16189514]; FAM50B (IntAct/BioGRID) [PMID 19060904, 31515488, 32296183]; FAM90A1 (IntAct/BioGRID) [PMID 25416956, 32296183]; FCHSD2 (IntAct/BioGRID) [PMID 32296183]; FOSL1 (IntAct/BioGRID/HPRD) [PMID 16189514, 19060904]; FXR2 (IntAct/BioGRID/HPRD) [PMID 16189514, 19060904]; GADD45GIP1 (IntAct/BioGRID) [PMID 32296183]; GEM (IntAct) [PMID 31515488]; GNL3L (IntAct/BioGRID/HPRD) [PMID 16189514, 31515488, 32296183]; GPANK1 (IntAct/BioGRID) [PMID 32296183]; HAUS1 (IntAct/BioGRID) [PMID 25416956]; HDAC4 (IntAct/BioGRID) [PMID 25416956, 32296183]; HGS (IntAct/BioGRID/HPRD) [PMID 16189514, 25416956, 26871637, 32296183]; HOXB5 (IntAct/BioGRID) [PMID 32296183]; HOXC8 (IntAct/BioGRID) [PMID 32296183]; HTT (IntAct) [PMID 17500595]; IKZF3 (IntAct/BioGRID) [PMID 21516116]; IKZF5 (BioGRID/HPRD) [PMID 16189514]; INPP1 (BioGRID) [PMID 24722188, 26871637]; IQCB1 (IntAct/BioGRID) [PMID 32296183].
LDOC1 interacts with JAK2 (BioGRID) [PMID 30634502]; JRK (IntAct/BioGRID) [PMID 32296183]; KRT15 (IntAct/BioGRID/HPRD) [PMID 16189514, 31515488]; KRT18 (IntAct/BioGRID/HPRD) [PMID 16189514]; KTI12 (BioGRID) [PMID 25416956]; LATS1 (IntAct/BioGRID) [PMID 25416956, 31515488]; LENG1 (IntAct/BioGRID) [PMID 25416956, 31515488, 32296183]; LMO2 (IntAct/BioGRID) [PMID 32296183]; LNX1 (IntAct/BioGRID/HPRD) [PMID 16189514, 29892012, 30634502]; MAGEA9 (BioGRID) [PMID 33961781]; MAGEA9B (BioGRID) [PMID 33961781]; MBD3 (IntAct/BioGRID) [PMID 32296183]; MEAF6 (IntAct/BioGRID) [PMID 25416956]; MFAP1 (IntAct/BioGRID) [PMID 25416956, 32296183]; MSGN1 (IntAct/BioGRID) [PMID 32296183]; MYC (IntAct/BioGRID) [PMID 20195357]; MZF1 (BIND/HPRD) [PMID 15670815]; NOD2 (BioGRID) [PMID 27812135]; NRIP1 (IntAct/BioGRID/HPRD) [PMID 16189514, 19060904]; NXF1 (IntAct/BioGRID) [PMID 25416956, 31515488]; PEG10 (IntAct/BioGRID) [PMID 25416956, 26186194, 28514442, 31515488, 32296183, 33961781]; PLEKHF2 (IntAct/BioGRID) [PMID 19060904, 32296183]; POLL (IntAct/BioGRID/HPRD) [PMID 16189514, 31515488]; PPP1R18 (IntAct/BioGRID) [PMID 32296183]; PRC1 (IntAct) [PMID 31515488].
LDOC1 interacts with PRPF18 (IntAct/BioGRID) [PMID 32296183]; PRPF31 (IntAct/BioGRID) [PMID 25416956, 25910212, 31515488, 32296183]; PSMA1 (IntAct/BioGRID) [PMID 19060904, 25416956, 32296183]; PSMF1 (IntAct/BioGRID) [PMID 19060904, 31515488]; RAB29 (IntAct/BioGRID) [PMID 25416956, 31515488, 32296183]; RALBP1 (IntAct/BioGRID) [PMID 32296183]; RASSF10 (IntAct/BioGRID) [PMID 32296183]; RIBC1 (IntAct/BioGRID) [PMID 32296183]; RNF6 (BioGRID) [PMID 26871637]; RPP25 (IntAct/BioGRID) [PMID 32296183]; SCNM1 (IntAct/BioGRID) [PMID 32296183]; SDCBP (IntAct/BioGRID) [PMID 25416956, 32296183]; SETD5 (IntAct/BioGRID) [PMID 19060904]; SH2D4A (IntAct/BioGRID) [PMID 25416956, 31515488, 32296183]; SMARCB1 (IntAct/BioGRID) [PMID 27229929]; SMARCD1 (IntAct/BioGRID/HPRD) [PMID 16189514, 31515488, 32296183]; SUDS3 (IntAct/BioGRID) [PMID 32296183]; TASOR2 (IntAct/BioGRID) [PMID 16189514, 25416956]; TBC1D7 (IntAct/BioGRID) [PMID 25416956, 32296183]; TCEANC (IntAct/BioGRID) [PMID 32296183]; TEAD4 (IntAct/BioGRID) [PMID 32296183]; THAP10 (IntAct) [PMID 31515488]; THAP12 (BioGRID) [PMID 33961781]; THAP7 (IntAct/BioGRID) [PMID 32296183]; TLE5 (IntAct/BioGRID) [PMID 25416956, 32296183].
LDOC1 interacts with TNNT1 (IntAct/BioGRID) [PMID 25416956, 31515488]; TSGA10IP (IntAct/BioGRID) [PMID 32296183]; TSNAX (IntAct/BioGRID) [PMID 32296183]; TTC23 (IntAct/BioGRID) [PMID 25416956, 31515488, 32296183]; UBTFL1 (IntAct/BioGRID) [PMID 32296183]; UTP14A (IntAct/BioGRID/HPRD) [PMID 16189514, 31515488]; WDR25 (IntAct/BioGRID) [PMID 32296183]; WT1 (IntAct/BioGRID) [PMID 27229929]; ZBTB16 (IntAct/BioGRID/HPRD) [PMID 16189514, 32296183]; ZBTB24 (IntAct/BioGRID) [PMID 25416956, 31515488, 32296183]; ZFP1 (IntAct/BioGRID) [PMID 32296183]; ZGPAT (IntAct/BioGRID) [PMID 25416956, 31515488]; ZMYM6 (BioGRID) [PMID 33961781]; ZNF124 (IntAct/BioGRID) [PMID 32296183]; ZNF250 (IntAct/BioGRID/HPRD) [PMID 16189514, 31515488, 32296183]; ZNF253 (IntAct) [PMID 15670815]; ZNF408 (IntAct/BioGRID/HPRD) [PMID 16189514, 19060904]; ZNF445 (BioGRID) [PMID 33961781]; ZNF564 (IntAct/BioGRID) [PMID 25416956]; ZNF587 (IntAct/BioGRID) [PMID 32296183]; ZNF629 (IntAct/BioGRID) [PMID 32296183]; ZNF648 (IntAct/BioGRID) [PMID 32296183]; ZNF688 (BioGRID) [PMID 26871637]; ZNF774 (IntAct/BioGRID) [PMID 25416956, 31515488]; ZNF785 (BioGRID) [PMID 26871637].
LDOC1 interacts with ZNF835 (IntAct/BioGRID) [PMID 32296183].